leaf sheath, leaf
Oryza sativa, Plant Cell Marker DataBase

Plant Ontology: PO:0020104
Tissue: leaf

Markers, bulk rna-seq evidence (16):
- LOC4325722 (putative wall-associated receptor kinase-like 16)
- LOC4327925 (peptidyl-prolyl cis-trans isomerase FKBP65)
- LOC4329121 (fasciclin-like arabinogalactan protein 6): PMID 21226959, 31481833
- LOC4332782 (peroxidase 70)
- LOC4333623 (cytochrome P450 87A3-like)
- LOC4338024 (acid phosphatase 1-like)
- LOC4340879 (glycine-rich cell wall structural protein 1.0)
- LOC4341623 (dolabradiene monooxygenase): PMID 21226959, 31481833
- LOC4344999 (germin-like protein 8-12)
- LOC4346795 (acetylserotonin O-methyltransferase 1-like)
- LOC4347708 (ribonuclease 3)
- LOC4351235 (phenylalanine ammonia-lyase)
- LOC9267730 (putative EG45-like domain containing protein 1)
- LOC9268392 (uncharacterized LOC9268392)
- Os01g0544200
- Os06g0262200

Markers, experimental evidence (1):
- LOC4345763 (germin-like protein 8-14): PMID 31481833
